dry eye syndrome
Xenopus tropicalis, Alliance of Genome Resources disease annotations

A lacrimal apparatus disease that is characterized by persistent irritation or burning of the coreneal surface.

Identifier: DOID:10140
Synonyms: dry eye disease; dry eye syndromes; tear film insufficiency
Parent terms: is a lacrimal apparatus disease
Child terms with annotated genes: Sjogren's syndrome (57); keratoconjunctivitis sicca (4)
Evidence codes: IEA electronic annotation

Associated genes (26):
- anxa1 (annexin A1 gene 1): marker via orthology, IEA based on ANXA1 (Hsa)
- anxa1.3 (annexin A1 gene 3): marker via orthology, IEA based on ANXA1 (Hsa)
- aqp5 (aquaporin 5): implicated via orthology, IEA based on Aqp5 (Mmu)
- c3 (complement C3): marker via orthology, IEA based on C3 (Hsa)
- ccl4 (C-C motif chemokine ligand 4): marker via orthology, IEA based on CCL4 (Hsa)
- ccr2 (chemokine (C-C motif) receptor 2): marker via orthology, IEA based on CCR5 (Hsa)
- il10 (interleukin 10): marker via orthology, IEA based on IL10 (Hsa)
- il1b (interleukin 1 beta): implicated via orthology, IEA based on IL1B (Hsa)
- il6 (interleukin 6): implicated via orthology, IEA based on IL6 (Hsa)
- LOC100485927 (toll-like receptor 2 type-2): marker via orthology, IEA based on TLR2 (Hsa)
- LOC100491968 (complement C3): marker via orthology, IEA based on C3 (Hsa)
- LOC100492134 (complement C3): marker via orthology, IEA based on C3 (Hsa)
- LOC100492966 (A.superbus venom factor 1): marker via orthology, IEA based on C3 (Hsa)
- LOC100497762 (complement C3): marker via orthology, IEA based on C3 (Hsa)
- LOC100497914 (complement C3): marker via orthology, IEA based on C3 (Hsa)
- LOC101734099 (complement C3): marker via orthology, IEA based on C3 (Hsa)
- LOC105946710 (C-C motif chemokine 4 homolog): marker via orthology, IEA based on CCL4 (Hsa)
- LOC105946938 (interleukin-1 beta-like): implicated via orthology, IEA based on IL1B (Hsa)
- LOC108646250 (complement C3): marker via orthology, IEA based on C3 (Hsa)
- LOC108647333 (mucin-2-like): marker via orthology, IEA based on MUC5AC (Hsa) | implicated via orthology, IEA based on MUC5AC (Hsa), Muc5ac (Mmu), Muc5ac (Rno)
- LOC116412004 (mucin-16-like): marker via orthology, IEA based on MUC16 (Hsa)
- muc1 (mucin 1, cell surface associated): marker via orthology, IEA based on MUC1 (Hsa)
- muc5ac (mucin 5AC, oligomeric mucus/gel-forming): marker via orthology, IEA based on MUC5AC (Hsa) | implicated via orthology, IEA based on MUC5AC (Hsa), Muc5ac (Mmu), Muc5ac (Rno)
- pltp (phospholipid transfer protein): implicated via orthology, IEA based on Pltp (Mmu)
- sod1 (superoxide dismutase 1): implicated via orthology, IEA based on Sod1 (Mmu)
- tlr2 (toll like receptor 2): marker via orthology, IEA based on TLR2 (Hsa)

Further genes annotated to more specific terms (52):
- hmox1 (heme oxygenase 1)
- aire (autoimmune regulator)
- ptpn22 (protein tyrosine phosphatase non-receptor type 22)
- sell (selectin L)
- LOC100494903 (intercellular adhesion molecule 5)
- stat4 (signal transducer and activator of transcription 4)
- apcs.3 (amyloid P component, serum gene 1)
- cyp19a1 (cytochrome P450 family 19 subfamily A member 1)
- e2f1 (E2F transcription factor 1)
- LOC100491214 (matrix metalloproteinase-18)
- nefl (neurofilament light chain)
- ifng (interferon gamma)
- satb1 (SATB homeobox 1)
- map3k14 (mitogen-activated protein kinase kinase kinase 14)
- apoe (apolipoprotein E)
- mhc2-daa (major histocompatibility complex, class II, DA alpha)
- tnf (tumor necrosis factor)
- ctla4 (cytotoxic T-lymphocyte associated protein 4)
- LOC100494743 (intercellular adhesion molecule 5)
- txlna (taxilin alpha)
- gdnf (glial cell derived neurotrophic factor)
- vim (vimentin)
- st14 (suppression of tumorigenicity 14)
- cast (calpastatin)
- apcs.2 (amyloid P component, serum, gene 2)
- lta (lymphotoxin alpha)
- hnrnph1 (heterogeneous nuclear ribonucleoprotein H1)
- ca2 (carbonic anhydrase 2)
- fas (Fas cell surface death receptor)
- pon2 (paraoxonase 2)
- selp (selectin P)
- nfkbia (NFKB inhibitor alpha)
- bdnf (brain-derived neurotrophic factor)
- muc19 (mucin 19, oligomeric)
- mmp9.2 (matrix metallopeptidase 9 gene 2)
- ccr7 (C-C motif chemokine receptor 7)
- LOC100496716 (interleukin-18)
- il18 (interleukin 18 gene 1)
- cd40lg (CD40 ligand (TNF superfamily, member 5, hyper-IgM syndrome))
- ca1 (carbonic anhydrase I)
- tgfb1 (transforming growth factor beta 1)
- crp.1 (C-reactive protein, pentraxin-related, gene 1)
- LOC100489735 (matrix metalloproteinase-18)
- id3 (inhibitor of DNA binding 3, HLH protein)
- rorc (RAR related orphan receptor C)
- cyp1a1 (cytochrome P450 family 1 subfamily A member 1)
- maml1 (mastermind like transcriptional coactivator 1)
- crp.2 (C-reactive protein, pentraxin-related, gene 2)
- thbs1 (thrombospondin 1)
- LOC105947414 (adapter protein CIKS)
- mhc2-dab (major histocompatibility complex, class II, DA beta)
- tnfsf13b (TNF superfamily member 13b)
